Kinase: TTN (titin)
Species: Homo sapiens
Database: KEA3, STRING.bind library
Content: physical partners from STRING

Interacting proteins (229):
CLXN, MYL10, OCM2, ACTN2, FHL1, LCP1, LMNB2, MYH15, SCGN, SYNE2, SPTB, EHBP1L1, CHP2, RCVRN, CETN1, CABP5, CALB2, TNNC2, TPM2, CABP7, YIPF1, SPATA21, SPECC1L, MYO1C, UTRN,
CIB3, HSPB3, GAS2, CIB4, TCAP, MYO5B, GAS2L3, DMD, LIMA1, MYOM1, ACTN3, TNNT3, SMTNL1, EFCAB11, DSP, MYO3B, HPCAL4, CSRP2, MYL11, MYH4, MYO18A, KCNIP2, HSPB1, MYL4, TMOD2,
DES, HPCAL1, MYOM3, TNNT1, PVALB, HSPB2, MYL12B, GAS2L2, MYO1A, MYBPHL, OBSCN, MICAL3, NRAP, MYO1D, MYO1G, TRIM63, MYL12A, FLNB, CLMN, LIMD2, PTEN, CALML6, TPM1, CALML4, NEB,
CRIP3, TMOD1, AIF1, MICAL2, CABP4, USP32, GUCA1C, MYO1B, PLEC, MYH13, LASP1, MYH3, CALM1, MYBPC2, TNNI1, TPM4, CSRP1, LMOD3, PPP3R2, PPP5C, CABP1, TPM3, TNNT2, CHP1, MYBPH,
TNNC1, MYO5C, MYO7A, MYL3, CALB1, CIB2, CALM3, MYL6, ACTN1, KCNIP3, IGSF22, GUCA1B, MYO6, HPCA, SMTN, MYO5A, RHBDL3, SPTBN5, SPTBN4, LRRK2, MYO3A, AIF1L, TNNI2, DYTN, MYO1E,
RADIL, OCM, MYO9B, NWD1, LRRK1, ACTN4, MYL6B, MYL1, LMOD2, MYL7, MYO19, SPTBN2, CABP2, EVPLL, PLS3, MYH11, SPECC1, MYH14, CRIP2, MYBPC1, MYOM2, MYH7B, DST, PLS1, LMNA,
SHROOM1, MYL2, NCS1, MICAL1, MYO9A, DYRK2, KCNIP4, MYL9, MYO10, MYO16, EHBP1, OBSL1, NCALD, MYLK3, CETN3, PLEKHH3, NEBL, CAPN3, MYL5, MYO18B, MYLK2, CIB1, PPL, FLNA, MYO1F,
TESC, CSRP3, CRIP1, SPTBN1, CALN1, PPP3R1, MYLK4, DRC8, MYH9, EVPL, VSNL1, MYO7B, VIM, EFCAB3, MICALL2, CETN2, MYH6, A1BG-AS1, MYO1H, SYNE1, MYBPC3, TNNI3, CALM2, CALML3, EFCAB7,
EFCAB9, GAS2L1, MACF1, EFCAB13, MYH7, SMTNL2, MYH10, TMOD4, ASPM, MICALL1, MYO15A, FLNC, MYPN, SPEG, MYH2, TRIM32, KCNIP1, EPPK1, MYH8, RASIP1, FHL2, LMNB1, TMOD3, IQCB1, MYH1,
GUCA1A, DRP2, EFCAB6, CALML5
